HSF1 (Saccharomyces cerevisiae): relations recorded in curated interaction databases

HSF1 interacts with CCR4 (BioGRID) [PMID 29158339]; CDC6 (IntAct/BioGRID) [PMID 16554755]; KNS1 (BioGRID) [PMID 18793336]; PPT1 (BioGRID) [PMID 24894977]; SGF29 (IntAct/BioGRID) [PMID 21734642]; SSA1 (BioGRID) [PMID 27831465]; SSA2 (BioGRID) [PMID 27831465]; TAF1 (IntAct) [PMID 21179020]; TAF5 (IntAct/BioGRID) [PMID 21734642]; TRA1 (IntAct/BioGRID) [PMID 20489023].